Polycomb repressive complex 1 (PRC1, hPRC-H)
Homo sapiens, Harmonizome dataset CORUM Protein Complexes

Link: http://mips.helmholtz-muenchen.de/genre/proj/corum/complexdetails.html?id=115
Set type: protein complex
Association: protein-protein complex associations from curated complexes
Measurement: association by literature curation

Genes (13):
- BMI1 (BMI1 proto-oncogene, polycomb ring finger)
- CBX2 (chromobox 2)
- CBX4 (chromobox 4)
- CBX8 (chromobox 8)
- HSPA1A (heat shock protein family A (Hsp70) member 1A)
- PHC1 (polyhomeotic homolog 1)
- PHC2 (polyhomeotic homolog 2)
- PHC3 (polyhomeotic homolog 3)
- RING1 (ring finger protein 1)
- RNF2 (ring finger protein 2)
- SCMH1 (Scm polycomb group protein homolog 1)
- SMARCA5 (SNF2 related chromatin remodeling ATPase 5)
- YY1 (YY1 transcription factor)
